Organism: Saccharomyces cerevisiae
Source: YeastEnrichr library GO Biological Process 2018
Set type: genes annotated to a Gene Ontology biological process

Genes (12):
- HSP30 (Hsp30p)
- DDR2 (Ddr2p)
- NCL1 (tRNA (cytosine-C5-)-methyltransferase)
- RSC9 (Rsc9p)
- CTA1 (catalase A)
- MDL2 (ATP-binding cassette permease MDL2)
- GSH1 (glutamate--cysteine ligase)
- FLO1 (flocculin FLO1)
- TPS1 (alpha,alpha-trehalose-phosphate synthase (UDP-forming) TPS1)
- IRA2 (Ras GTPase activating protein IRA2)
- ZWF1 (glucose-6-phosphate dehydrogenase)
- CTT1 (catalase T)

Gene list: response to hydrogen peroxide (GO:0042542)
